# chromatin binding

Organism: Gallus gallus
Source: Gene Ontology annotations
Aspect: molecular function
Evidence codes: IBA biological aspect of ancestor; IDA direct assay; IEA electronic annotation; ISS sequence or structural similarity

Binding to chromatin, the network of fibers of DNA, protein, and sometimes RNA, that make up the chromosomes of the eukaryotic nucleus during interphase.

Genes annotated directly (9):
- IKZF5 (IKAROS family zinc finger 5): enables, ISS; IEA
- MCMBP (minichromosome maintenance complex binding protein): enables, IBA; IEA; ISS (happens during mitotic S phase)
- BCL6 (BCL6 transcription repressor): enables, IEA; ISS PMID:12817026
- SMC4 (structural maintenance of chromosomes 4): contributes to, IEA
- PRIMPOL (primase and DNA directed polymerase): enables, ISS; IBA; IEA
- MED1 (mediator complex subunit 1): enables, ISS; IEA
- MSL1 (male specific lethal 1 homolog): contributes to, IBA
- PSIP1 (PC4 and SFRS1 interacting protein 1): enables, ISS
- MCM3 (minichromosome maintenance complex component 3): enables, IDA PMID:17470552

Genes annotated directly: enables, IBA (70):
- A0A8V0X2U4
- A0A8V0X6G2
- A0A8V0X9J9
- ASXL1 (additional sex combs like 1, transcriptional regulator)
- ASXL2 (additional sex combs like 2, transcriptional regulator)
- ASXL3 (additional sex combs like 3, transcriptional regulator)
- ATAD2 (ATPase family, AAA domain containing 2)
- ATAD2B (ATPase family, AAA domain containing 2B)
- ATXN1L (ataxin 1 like)
- CBX1 (chromobox 1)
- CBX3 (chromobox 3)
- CBX8 (chromobox 8)
- CHD1 (chromodomain helicase DNA binding protein 1Z)
- CHD1W (chromodomain helicase DNA binding protein 1W)
- CHD2 (chromodomain helicase DNA binding protein 2)
- CHD4 (chromodomain helicase DNA binding protein 4)
- CHD5 (chromodomain helicase DNA binding protein 5)
- CHD6 (chromodomain helicase DNA binding protein 6)
- CHD7 (chromodomain helicase DNA binding protein 7)
- EP400 (E1A binding protein p400)
- EZH1 (enhancer of zeste 1 polycomb repressive complex 2 subunit)
- HMGN1 (high mobility group nucleosome binding domain 1)
- HMGN2P46 (high mobility group nucleosomal binding domain 2 pseudogene 46)
- HMGN4 (high mobility group nucleosomal binding domain 4)
- HMGN5 (high mobility group nucleosome binding domain 5)
- KAT6A (lysine acetyltransferase 6A)
- KAT6B (lysine acetyltransferase 6B)
- L3MBTL1 (L3MBTL histone methyl-lysine binding protein 1)
- L3MBTL2 (L3MBTL histone methyl-lysine binding protein 2)
- L3MBTL4 (l(3)mbt-like 4 (Drosophila))
- LOC100859020 (rab9 effector protein with kelch motifs-like)
- LOC101747338 (PHD finger protein 13-like)
- LOC107050721 (chromodomain-helicase-DNA-binding protein 3-like)
- LOC117654556 (nucleoplasmin-like)
- MBD5 (methyl-CpG binding domain protein 5)
- MRNIP (MRN complex interacting protein)
- MTF2 (metal response element binding transcription factor 2)
- NAP1L1 (nucleosome assembly protein 1 like 1)
- NAP1L4 (nucleosome assembly protein 1 like 4)
- NCAPH (non-SMC condensin I complex subunit H)
- NCAPH2 (non-SMC condensin II complex subunit H2)
- NIPBL (NIPBL cohesin loading factor)
- NIPBLZ (NIPBL cohesin loading factor Z)
- NOC3L (NOC3 like DNA replication regulator)
- NPM1 (nucleophosmin)
- NPM3 (nucleophosmin/nucleoplasmin 3)
- PHC2 (polyhomeotic homolog 2)
- PHC3 (polyhomeotic homolog 3)
- PHF10 (PHD finger protein 10)
- PHF19 (PHD finger protein 19)
- PHF21A (PHD finger protein 21A)
- POLA1 (DNA polymerase alpha 1, catalytic subunit)
- RAD21 (RAD21 cohesin complex component)
- RAD21L1 (RAD21 cohesin complex component like 1)
- SAMD11 (sterile alpha motif domain containing 11)
- SAMD7 (sterile alpha motif domain containing 7)
- SCMH1 (Scm polycomb group protein homolog 1)
- SCML4 (Scm polycomb group protein like 4)
- SFMBT1 (Scm like with four mbt domains 1)
- SMARCA2 (SWI/SNF related, matrix associated, actin dependent regulator of chromatin, subfamily a, member 2)
- SMARCA4 (SWI/SNF related, matrix associated, actin dependent regulator of chromatin, subfamily a, member 4)
- SMARCA5 (SWI/SNF related, matrix associated, actin dependent regulator of chromatin, subfamily a, member 5)
- SMARCAD1 (SWI/SNF-related, matrix-associated actin-dependent regulator of chromatin, subfamily a, containing DEAD/H box 1)
- SMC2 (structural maintenance of chromosomes 2)
- STAG2 (stromal antigen 2)
- STAG3 (stromal antigen 3)
- TADA2A (transcriptional adaptor 2A)
- TADA2B (transcriptional adaptor 2B)
- TAF2 (TATA-box binding protein associated factor 2)
- WDHD1 (WD repeat and HMG-box DNA binding protein 1)

Genes annotated directly: enables, IEA (196):
A0A8V0YA64, A0A8V0YCN1, A0A8V0ZYL9, ADNP, ANKRD17, APBB1, APTX, AR, ARID3A, ARID3C, ARID5A, ARX, ASCL1, ASH1L, ATF2, ATRX, ATXN7, AUTS2, BCAS3, CBX2, CC2D1B, CCNT1, CCNT2, CDC6, CDK9,
CDT1, CDYL, CEBPA, CEBPB, CKS2, CREBBP, CTBP1, CTBP2, CTCF, CTNNB1, DDX11, DLX2, DNMT1, EBF2, EED, EGFR, ELK4, EOMES, EP300, ERCC6, ESR1, EXO1, FABP1, FANCM, FEZF2,
FLI1, FOS, FOSL2, FOXA1, FOXN4, GATA2, GATA4, GATA6, GLI3, GLYR1, GMNN, GPER1, GRHL2, HDAC1, HDAC7, HESX1, HHEX, HINFP, HNF1A, HNF4A, HNRNPU, HOXC13, HOXD10, HOXD13, HPF1,
HSF1, IFT74, ISL1, JUN, KAT2A, KAT2B, KDM3A, KDM5A, KMT2A, KMT5B, LHX2, LOC101748577, MAPK15, MCM3AP, MCM8, MCM9, MED12, MEIS1, MITF, MLLT10, MNT, MORC1, MSGN1, MSH2, MSH6,
MTA1, MTA2, MTA3, MYOD1, NCOA2, NCOA5, NELFA, NELFE, NEUROD1, NFAT5, NFATC2, NFIA, NFKB1, NKAPL, NKX2-5, NOC2L, NONO, NOTCH1, NR5A1, NUCKS1, NUDT21, ONECUT1, OVOL3, PARP1, PAX6,
PKN3, PKNOX1, PLACL2, POLD1, POLE, POLQ, POLR1A, POLR3A, POU1F1, POU4F1, POU4F2, PRDM13, PRDM8, PRKAA2, PRKCB, PTF1A, PUS1, RAD51, RARA, RBPJ, RBPJL, RCC1, RERE, REST, RNF168,
RNF20, RNF219, RNF8, RPA1, SARNP, SATB1, SFPQ, SIN3A, SIN3B, SIRT2, SKIL, SLC30A9, SMARCC1, SMARCC2, SMC3, SOX10, SOX14, SOX9, SP3, SREBF1, SRF, SSRP1, SUPT5H, SUZ12, SVEP1,
TGIF1, TNRC18, TOP1, TOP2B, TOX3, TPR, TRIM24, TRIM37, TRIM66, TSHZ3, TTC21B, UBE2T, UBTF, UPF1, WHSC1, YAP1, YBX1, YY2, ZC3H12A, ZC3H4, ZEB1

Genes annotated directly: enables, IBA; IEA (24):
TTF1, KDM1A, URI1, WAC, MPHOSPH8, KDM8, TICRR, ACTL6A, MLLT3, TASOR, NPM2, PHC1, FAAP24, L3MBTL3, PHF13, LRWD1, ATXN1, SMARCA1, WDR82, PAF1, CGAS, CBX5, TRIM28, CENPS

Genes annotated directly: enables, IEA; ISS (12):
BAP1, DDX1, DHX30, GLI1, HDAC3, JARID2, MEF2A, PCNA, POLG, RAG2, SMAD6, TDRD3

Genes annotated directly: enables, IEA; IBA (4):
BAHD1, CRAMP1, KLHDC3, PBRM1

Further genes annotated to more specific terms (87):
NR1H3 TAF10 LHX3 HNF1B ACTR6 TOX POLE3 HP1BP3 MLLT6 JMJD1C OGT SETDB1 A0A8V0YHD2 ATOH1 H1-1L TOX2 H1-03 SBNO1 A0A8V0YP06 PWP1 CHD1L PRDM1 TP53 RBL1 HIRA
STAT1 ZNF750 H1-1R PRDM14 H1-01 AHDC1 VRK1 NR3C1 CABIN1 SBNO2 RXRA PCGF2 P09987 ACTN4 ZNF609 RNF169 WBP2NL TBR1 ZIC3 DDX17 ATF4 LEMD3 CLOCK MYOG ERCC4
GTF2B FOXO1 MACROH2A2 H1-0 STAT3 EGR1 VAX1 SUPT6H ERCC3 GLI2 NUP98 SIRT1 TP73 MSL2 LEMD2 GRHL3 KDM3B BMI1 ARID1A DNTTIP1 MORF4L1 GRHL1 A0A8V0XX09 WBP2 H1-010
ATP5I RBL2 A0A8V0YVC0 IKZF3 PCBP2 A0A8V0YNK0 ZIC1 PGR ARID1B A0A8V0YYW8 MSL3 SERPINB10B

Identifier: GO:0003682
Parent terms: is a binding
Child terms with annotated genes: chromatin DNA binding (76); nucleosome binding (39); promoter-specific chromatin binding (48)
